Organism: Saccharomyces cerevisiae
Source: TFLink, small-scale evidence

Targets (5):
- IDH2 (isocitrate dehydrogenase (NAD(+)) IDH2): northern blot [Yeastract]; PMID 10490611, 24170807
- IDH1 (isocitrate dehydrogenase (NAD(+)) IDH1): northern blot [Yeastract]; PMID 10490611, 24170807
- CIT1 (citrate (Si)-synthase CIT1): electrophoretic mobility shift assay,northern blot,tag visualisation by enzyme assay [Yeastract]; PMID 10490611, 24170807
- ACO1 (aconitate hydratase ACO1): northern blot [Yeastract]; PMID 10490611, 24170807
- CIT2 (citrate (Si)-synthase CIT2): northern blot [Yeastract]; PMID 10490611, 24170807

Transcription factor: RTG2 (Rtg2p)
